Anthopleura elegantissima: curated Gene Ontology annotations
Source: UniProt-GOA
Evidence codes: EXP inferred from experiment; IDA direct assay; ISA sequence alignment

potassium channel inhibitor activity (molecular function, GO:0019870)
- P86862 (KappaPI-actitoxin-Ael3a): enables, IDA PMID:21477583

serine-type endopeptidase inhibitor activity (molecular function, GO:0004867)
- P86862: enables, IDA PMID:21477583

cell adhesion (biological process, GO:0007155)
- sym32 (FAS1 domain-containing protein): involved in, ISA PMID:10908850

extracellular region (cellular component, GO:0005576)
- P01532 (Delta-actitoxin-Ael1a): located in, EXP PMID:6108877; located in, EXP PMID:11072049
- P61542 (Pi-actitoxin-Ael2b): located in, EXP PMID:15044953
- C0HL40 (Kappa-actitoxin-Ael2e): located in, EXP PMID:28902151
- P61541 (Kappa-actitoxin-Ael2a): located in, EXP PMID:22972919; located in, EXP PMID:12815161
- P0C1F3 (Delta-actitoxin-Ael1d): located in, EXP PMID:11072049
- B3EWF9 (Delta-actitoxin-Ael2d): located in, EXP PMID:22972919

nematocyst (cellular component, GO:0042151)
- B3EWF9: located in, EXP PMID:22972919
